dioxybenzone
Homo sapiens, DSigDB

Evidence: ChEMBL activity

Targets (4):
- CYP1A2 (cytochrome P450 family 1 subfamily A member 2): AC50 63.1 nM
- CYP2C19 (cytochrome P450 family 2 subfamily C member 19): Potency 794.3 nM; AC50 794.33 nM
- HIF1A (hypoxia inducible factor 1 subunit alpha): Potency 5011.9 nM
- HPGD (15-hydroxyprostaglandin dehydrogenase): Potency 2511.9 nM; Potency 1000.0 nM; Potency 501.2 nM
